SANT-1
Homo sapiens, Probes & Drugs

Targets (6):
- SMO (smoothened, frizzled class receptor): antagonist; biochemical pActivity 7.7; cellular pActivity 7.96
- MAPK1 (mitogen-activated protein kinase 1): biochemical pActivity 4.95
- LEF: biochemical pActivity 4.9
- CYP3A4 (cytochrome P450 family 3 subfamily A member 4): biochemical pActivity 5.0
- FTL (ferritin light chain): biochemical pActivity 4.55
- SHH (sonic hedgehog signaling molecule): cellular pActivity 7.7
